mature B cell differentiation involved in immune response
Macaca mulatta, Gene Ontology annotations

The process in which a naive B cell acquires the specialized features of a mature or memory B cell during an immune response.

Identifier: GO:0002313
Parent terms: is a B cell activation involved in immune response; is a mature B cell differentiation
Child terms with annotated genes: germinal center B cell differentiation (6); marginal zone B cell differentiation (9); follicular B cell differentiation (2); plasma cell differentiation (1); memory B cell differentiation (1)
Aspect: biological process
Evidence codes: IEA electronic annotation

Genes annotated directly (2):
- GPR183 (G protein-coupled receptor 183): involved in, IEA
- IL40 (interleukin 40): involved in, IEA

Further genes annotated to more specific terms (16):
ADAM10, CDH17, DLL1, DOCK10, IL21, IRF8, LFNG, MFNG, NOTCH2, NXPE3, PHF14, POU2AF1, PTK2B, SPI1, ST3GAL1, TAOK3
